Organism: Homo sapiens
Source: miEAA, NPInter mature

microRNAs (9):
- hsa-miR-1244
- hsa-miR-16-2-3p
- hsa-miR-195-3p
- hsa-miR-2053
- hsa-miR-3154
- hsa-miR-331-3p
- hsa-miR-335-3p
- hsa-miR-589-3p
- hsa-miR-601

microRNA set: FLT4
